Organism: Homo sapiens
Source: Enrichr library GWAS Catalog 2025
Set type: genes mapped to variants associated with a trait
Resource: https://www.ebi.ac.uk/gwas

Genes (18):
- ATP13A1 (ATPase 13A1)
- BORCS8 (BLOC-1 related complex subunit 8)
- BORCS8-MEF2B (BORCS8-MEF2B readthrough)
- CILP2 (cartilage intermediate layer protein 2)
- GATAD2A (GATA zinc finger domain containing 2A)
- GMIP (GEM interacting protein)
- HAPLN4 (hyaluronan and proteoglycan link protein 4)
- LPAR2 (lysophosphatidic acid receptor 2)
- MAU2 (MAU2 sister chromatid cohesion factor)
- NCAN (neurocan)
- NDUFA13 (NADH:ubiquinone oxidoreductase subunit A13)
- NR2C2AP (nuclear receptor 2C2 associated protein)
- PBX4 (PBX homeobox 4)
- RFXANK (regulatory factor X associated ankyrin containing protein)
- SUGP1 (SURP and G-patch domain containing 1)
- TM6SF2 (transmembrane 6 superfamily member 2)
- TSSK6 (testis specific serine kinase 6)
- YJEFN3 (YjeF N-terminal domain containing 3)

Set: BIPOLAR II DISORDER
